Organism: Mus musculus
Source: miEAA, miRPathDB GO Biological process mature

microRNAs (2):
mmu-miR-1949 mmu-miR-27a-5p

microRNA set: neuron projection extension
